# regulation of cell-matrix adhesion

Organism: Homo sapiens
Source: Harmonizome dataset GO Biological Process Annotations 2025
Set type: biological process
Association: gene-biological process associations from curated gene annotations
Measurement: association by literature curation

Any process that modulates the frequency, rate or extent of attachment of a cell to the extracellular matrix. (Gene Ontology, GO_0001952)

Genes (66):
- ACER2 (alkaline ceramidase 2)
- ACTG1 (actin gamma 1)
- ADAM15 (ADAM metallopeptidase domain 15)
- AJAP1 (adherens junctions associated protein 1)
- CAMSAP3 (calmodulin regulated spectrin associated protein family member 3)
- CASK (calcium/calmodulin dependent serine protein kinase)
- CCL21 (C-C motif chemokine ligand 21)
- CCL25 (C-C motif chemokine ligand 25)
- CCL28 (C-C motif chemokine ligand 28)
- CCR7 (C-C motif chemokine receptor 7)
- CD36 (CD36 molecule (CD36 blood group))
- CD3E (CD3 epsilon subunit of T-cell receptor complex)
- CDH13 (cadherin 13)
- CDK6 (cyclin dependent kinase 6)
- CDKN2A (cyclin dependent kinase inhibitor 2A)
- CIB1 (calcium and integrin binding 1)
- CLASP1 (cytoplasmic linker associated protein 1)
- CORO1C (coronin 1C)
- CSF1 (colony stimulating factor 1)
- CX3CL1 (C-X3-C motif chemokine ligand 1)
- DAPK3 (death associated protein kinase 3)
- DUSP3 (dual specificity phosphatase 3)
- EFNA5 (ephrin A5)
- EMP2 (epithelial membrane protein 2)
- EPHA1 (EPH receptor A1)
- EPHA3 (EPH receptor A3)
- FUT1 (fucosyltransferase 1 (H blood group))
- GPM6B (glycoprotein M6B)
- GSK3B (glycogen synthase kinase 3 beta)
- HOXA7 (homeobox A7)
- JAG1 (jagged canonical Notch ligand 1)
- JUP (junction plakoglobin)
- LDB2 (LIM domain binding 2)
- LIMCH1 (LIM and calponin homology domains 1)
- MACF1 (microtubule actin crosslinking factor 1)
- MAP4K4 (mitogen-activated protein kinase kinase kinase kinase 4)
- MINK1 (misshapen like kinase 1)
- MYOC (myocilin)
- NEXMIF (neurite extension and migration factor)
- NF1 (neurofibromin 1)
- NF2 (NF2, moesin-ezrin-radixin like (MERLIN) tumor suppressor)
- PEAK1 (pseudopodium enriched atypical kinase 1)
- PGAP1 (post-GPI attachment to proteins inositol deacylase 1)
- PIK3CB (phosphatidylinositol-4,5-bisphosphate 3-kinase catalytic subunit beta)
- PKHD1 (PKHD1 ciliary IPT domain containing fibrocystin/polyductin)
- PLAU (plasminogen activator, urokinase)
- PLEKHA2 (pleckstrin homology domain containing A2)
- PLET1 (placenta expressed transcript 1)
- PTK2 (protein tyrosine kinase 2)
- PTK2B (protein tyrosine kinase 2 beta)
- PTPRA (protein tyrosine phosphatase receptor type A)
- RHOA (ras homolog family member A)
- ROCK1 (Rho associated coiled-coil containing protein kinase 1)
- ROCK2 (Rho associated coiled-coil containing protein kinase 2)
- SEMA3E (semaphorin 3E)
- SFRP1 (secreted frizzled related protein 1)
- SKAP1 (src kinase associated phosphoprotein 1)
- SLC9A1 (solute carrier family 9 member A1)
- SLK (STE20 like kinase)
- SYNGAP1 (synaptic Ras GTPase activating protein 1)
- THBS1 (thrombospondin 1)
- THY1 (Thy-1 cell surface antigen)
- TLN1 (talin 1)
- TSC1 (TSC complex subunit 1)
- UTRN (utrophin)
- VCL (vinculin)

Link: http://amigo.geneontology.org/amigo/term/GO:0001952
